microRNA set: Atp9a
Species: Mus musculus
Database: miEAA, miRTarBase mature

microRNAs (1):
mmu-miR-223-3p
